Organism: Arabidopsis thaliana
Source: Gene Ontology annotations
Aspect: molecular function
Evidence codes: IEA electronic annotation

Genes annotated directly (1):
- LUP2: enables, IEA

GO term: alpha-amyrin synthase activity
Catalysis of the reaction: (S)-2,3-epoxysqualene = alpha-amyrin.
Identifier: GO:0042561
Parent terms: is a oxidosqualene cyclase activity
